mic1
Homo sapiens, Harmonizome dataset GeneRIF Biological Term Annotations

Set type: biological term
Association: gene-biological term associations from literature-supported statements describing functions of genes
Measurement: association by literature curation

Genes (14):
AKT1, ATF3, DELEC1, E2F1, EGFR, GDF15, IL1RN, JUN, LCN2, NFKB1, PAPPA, PTGS2, RBM38, TP53
